# Abnormal Facial Nerve Morphology MP:0001071

Organism: Mus musculus
Source: Enrichr library MGI Mammalian Phenotype Level 4 2024
Set type: genes associated with a phenotype
Resource: http://www.informatics.jax.org/

Genes (28):
- Arb2a (ARB2 cotranscriptional regulator A)
- Arhgap35 (Rho GTPase activating protein 35)
- Cdk5 (cyclin dependent kinase 5)
- Dlx1 (distal-less homeobox 1)
- Dlx2 (distal-less homeobox 2)
- Ednra (endothelin receptor type A)
- Egr2 (early growth response 2)
- Erbb4 (erb-b2 receptor tyrosine kinase 4)
- Eya1 (EYA transcriptional coactivator and phosphatase 1)
- Gata3 (GATA binding protein 3)
- Gdf15 (growth differentiation factor 15)
- Grb2 (growth factor receptor bound protein 2)
- Hoxa1 (homeobox A1)
- Hoxa2 (homeobox A2)
- Hoxb1 (homeobox B1)
- Hoxb2 (homeobox B2)
- Tbx1 (T-box 1)
- Meis2 (Meis homeobox 2)
- Myh10 (myosin, heavy polypeptide 10, non-muscle)
- Neurog2 (neurogenin 2)
- Nrp1 (neuropilin 1)
- Otulin (OTU deubiquitinase with linear linkage specificity)
- Phox2a (paired-like homeobox 2a)
- Plxna4 (plexin A4)
- Six1 (sine oculis-related homeobox 1)
- Slc5a3 (solute carrier family 5 (inositol transporters), member 3)
- Tbce (tubulin-specific chaperone E)
- Tfap2a (transcription factor AP-2, alpha)
